Gene set: BT20 BREAST
Species: Homo sapiens
Database: Enrichr library Cancer Cell Line Encyclopedia
Set type: genes highly expressed in a cancer cell line relative to other lines
Resource: https://portals.broadinstitute.org/ccle/home

Genes (126):
- ALOX15 (arachidonate 15-lipoxygenase)
- SLC60A2 (solute carrier family 60 member 2)
- FBXO24 (F-box protein 24)
- UBE2A (ubiquitin conjugating enzyme E2 A)
- IVL (involucrin)
- SLC7A6 (solute carrier family 7 member 6)
- LONP2 (lon peptidase 2, peroxisomal)
- CYB561D1 (cytochrome b561 family member D1)
- MAG (myelin associated glycoprotein)
- UGT1A6 (UDP glucuronosyltransferase family 1 member A6)
- OR4N4 (olfactory receptor family 4 subfamily N member 4)
- PASD1 (PAS domain containing repressor 1)
- LOC100505942 (uncharacterized LOC100505942)
- TRPV6 (transient receptor potential cation channel subfamily V member 6)
- DYNLRB2 (dynein light chain roadblock-type 2)
- TMEM184C (transmembrane protein 184C)
- FGGY (FGGY carbohydrate kinase domain containing)
- TPRXL (tetrapeptide repeat homeobox like (pseudogene))
- FGD3 (FYVE, RhoGEF and PH domain containing 3)
- CLCC1 (chloride channel CLIC like 1)
- S100A8 (S100 calcium binding protein A8)
- PHLPP2 (PH domain and leucine rich repeat protein phosphatase 2)
- RIPOR1 (RHO family interacting cell polarization regulator 1)
- LRRC36 (leucine rich repeat containing 36)
- TRIM33 (tripartite motif containing 33)
- LOC100190938
- ZNF597 (zinc finger protein 597)
- LRRC4B (leucine rich repeat containing 4B)
- ATP6V0D1 (ATPase H+ transporting V0 subunit d1)
- TYW1 (tRNA-yW synthesizing protein 1 homolog)
- ARFIP1 (ARF interacting protein 1)
- LOC727924
- HSD17B1 (hydroxysteroid 17-beta dehydrogenase 1)
- DTNB (dystrobrevin beta)
- GLYATL2 (glycine-N-acyltransferase like 2)
- PRSS27 (serine protease 27)
- SF3B3 (splicing factor 3b subunit 3)
- LRG1 (leucine rich alpha-2-glycoprotein 1)
- LOC90246 (uncharacterized LOC90246)
- C1QTNF6 (C1q and TNF related 6)
- AP1G1 (adaptor related protein complex 1 subunit gamma 1)
- PALM3 (paralemmin 3)
- KLK5 (kallikrein related peptidase 5)
- BRAF (B-Raf proto-oncogene, serine/threonine kinase)
- CASQ2 (calsequestrin 2)
- CHTF8 (chromosome transmission fidelity factor 8)
- CPAMD8 (C3 and PZP like alpha-2-macroglobulin domain containing 8)
- RNF217-AS1 (RNF217 antisense RNA 1)
- MAEL (maelstrom spermatogenic transposon silencer)
- MTSS2 (MTSS I-BAR domain containing 2)
- ANKRD2 (ankyrin repeat domain 2)
- LOC442028 (uncharacterized LOC442028)
- DHRS2 (dehydrogenase/reductase 2)
- KLF8 (KLF transcription factor 8)
- GNAI3 (G protein subunit alpha i3)
- CAPN14 (calpain 14)
- ILDR1 (immunoglobulin like domain containing receptor 1)
- TRIM17 (tripartite motif containing 17)
- CHCHD2 (coiled-coil-helix-coiled-coil-helix domain containing 2)
- SULT1A2 (sulfotransferase family 1A member 2)
- EGFLAM (EGF like, fibronectin type III and laminin G domains)
- GDE1 (glycerophosphodiester phosphodiesterase 1)
- DLX3 (distal-less homeobox 3)
- ALDH1L1 (aldehyde dehydrogenase 1 family member L1)
- CENPN (centromere protein N)
- FIBCD1 (fibrinogen C domain containing 1)
- CDH5 (cadherin 5)
- S100A9 (S100 calcium binding protein A9)
- CAPN13 (calpain 13)
- TMEM170A (transmembrane protein 170A)
- LY6S-AS1 (LY6S antisense RNA 1)
- PADI3 (peptidyl arginine deiminase 3)
- TMEM40 (transmembrane protein 40)
- FMR1NB (FMR1 neighbor)
- LOC100506791
- TMEM167B (transmembrane protein 167B)
- KRT4 (keratin 4)
- GBA3 (glucosylceramidase beta 3 (gene/pseudogene))
- PDSS2 (decaprenyl diphosphate synthase subunit 2)
- GATB (glutamyl-tRNA amidotransferase subunit B)
- ITGB6 (integrin subunit beta 6)
- LOC100128098
- GRAMD2A (GRAM domain containing 2A)
- TPRN (taperin)
- NCCRP1 (NCCRP1, F-box associated domain containing)
- RNF114 (ring finger protein 114)
- LOC90499
- ATXN1L (ataxin 1 like)
- VAC14 (VAC14 component of PIKFYVE complex)
- ALPP (alkaline phosphatase, placental)
- CLEC2L (C-type lectin domain family 2 member L)
- CIRBP-AS1 (CIRBP antisense RNA 1)
- ABHD8 (abhydrolase domain containing 8)
- CARD9 (caspase recruitment domain family member 9)
- GRHL1 (grainyhead like transcription factor 1)
- FTCD (formimidoyltransferase cyclodeaminase)
- LANCL2 (LanC like glutathione S-transferase 2)
- ZNF19 (zinc finger protein 19)
- ALDH3B2 (aldehyde dehydrogenase 3 family member B2)
- CDYL2 (chromodomain Y like 2)
- BCAR1 (BCAR1 scaffold protein, Cas family member)
- FAM174B (family with sequence similarity 174 member B)
- FNDC7 (fibronectin type III domain containing 7)
- ADAT1 (adenosine deaminase tRNA specific 1)
- DHX38 (DEAH-box helicase 38)
- PRMT9 (protein arginine methyltransferase 9)
- GGT6 (gamma-glutamyltransferase 6)
- ARHGAP10 (Rho GTPase activating protein 10)
- FAM225A (family with sequence similarity 225 member A)
- GDAP2 (ganglioside induced differentiation associated protein 2)
- RASGRF1 (Ras protein specific guanine nucleotide releasing factor 1)
- SYT12 (synaptotagmin 12)
- MAN1A2 (mannosidase alpha class 1A member 2)
- TMPRSS13 (transmembrane serine protease 13)
- STEAP4 (STEAP4 metalloreductase)
- IGFBP5 (insulin like growth factor binding protein 5)
- SMPD2 (sphingomyelin phosphodiesterase 2)
- COX7B2 (cytochrome c oxidase subunit 7B2)
- KLHL36 (kelch like family member 36)
- SULT2B1 (sulfotransferase family 2B member 1)
- GJA5 (gap junction protein alpha 5)
- DIRC3 (disrupted in renal carcinoma 3)
- LOC400692
- CCNB3 (cyclin B3)
- VGLL1 (vestigial like family member 1)
- LOC100507263
